Cell type: Chrp_81, allen brain
Species: Homo sapiens
Database: Human Reference Atlas ASCT+B tables
Located in: brain
Organ: allen brain
References: Siletti, Kimberly et al. 2022. "Transcriptomic diversity of cell types across the adult human brain." bioRxiv. https://doi.org/10.1101/2022.10.12.511898; https://doi.org/10.1101/2022.10.12.511898

Gene markers (2):
- HPD (4-hydroxyphenylpyruvate dioxygenase)
- C1QTNF5 (C1q and TNF related 5)
